microRNA set: Zdhhc6
Species: Mus musculus
Database: miEAA, miRTarBase mature

microRNAs (1):
- mmu-miR-26a-5p
